Organism: Homo sapiens
Source: Enrichr library Jensen TISSUES (part 1 of 5)
Set type: genes or proteins expressed in a tissue or cell type
Resource: http://tissues.jensenlab.org/

Genes (17470):
SLC35A5 RBPJ VPS29 DAPL1 BEX4 SAPCD2 PTPN4 OTUD6A TMEM201 TMEM115 TNNT1 LEPR CX3CL1 ZNF286A ZC3H8 HHLA2 ERICH3 YME1L1 TPRX1 ZNF233 NOS1AP MASTL OAT KIF9 INIP
SYT13 SMARCA4 BUB1 LCOR SOCS2 TMEM126A ASPDH ASH2L CORO1A ST13 CNDP1 ABLIM1 C1QL2 NUP50 DDX60L EFR3B RPH3AL TPGS2 DAND5 LBX2 KPNA6 MYCN NEDD4L NR2F2 ATP8B1
CDNF TCFL5 CAMK4 METTL16 SYT7 TRIB3 MED13L WARS1 SH3BGR CPLX3 ACD ARMCX3 CDH20 TMBIM4 CFB KCTD3 SLC39A4 KRABD1 NPFFR2 USP17L21 TNFRSF1B SMARCAD1 ALDH8A1 ATF7IP2 AP1G2
PCDH18 OAZ3 EFHC1 EFEMP1 PDCL2 SNX19 NKAP SNRNP200 ZFP36 SNX12 PRR25 LINC02872 NPY2R SPIDR NHLH2 TMEM41B ZSWIM7 SMARCD3 TMLHE NNMT RAB15 LAMP1 TNRC6C ABCA5 COMMD7
DUSP18 BAIAP3 SCGB3A1 IPO8 CALR EXOC6B VPS36 DPEP1 LENG8 LOC100286914 LSM11 NETO2 H4C11 KIAA1328 TNFSF14 TRAPPC6B ZNF497 CALHM4 PDPK1 IRF7 TGS1 PGLYRP4 SLC1A4 INPP5A ANAPC11
HS6ST2 CRYZ CARF IL27 RGP1 CHCT1 RDH5 CNR1 TMC7 LOC100132247 DNAJA3 PDK3 RASD2 TNFAIP6 AMER3 SAP130 DRC3 ATP8A1 ENPP2 PRSS1 ZDHHC24 CKMT1A NEK1 VPS52 AIFM2
FLJ22184 TMPRSS11B CAPS2 CYSTM1 TCEANC2 NCR3LG1 NATD1 EPB41 ITGB7 ITIH5 ARVCF NLRP1 DNAJC8 TMEM192 INPP5B PTPRC UQCRFS1 HRG ZNF74 MYL5 B5MCZ7 ELOVL3 HTR2A CCNT2 GPATCH11
NOXRED1 LILRA6 DMKN LRRC2 MCMDC2 DHRS1 RPS13 SLC25A40 RBM41 TET3 CT45A2 TEDDM1 CGB5 RUBCNL SERPINC1 DRG1 I3L2F9 ZNF679 KCMF1 FRMD4B CFAP107 BAZ1B LRSAM1 FAM220A OR1C1
FTSJ3 HBZ SLC47A2 NAPSA FOXN3 GINS3 TCHH BST1 TMED10 SLC38A12 GLMP PPP1R21 ADIPOQ ATXN7L3 NAPG SUB1 GSK3B GRIA2 FASTKD1 KIAA2013 ATP2B1 BDKRB1 CDHR3 MIER2 NHERF4
SRPRB TNFRSF11A EMC3 MTMR10 SH3D19 PAPOLA ASXL1 FER1L6 UTY MAN1A2 SORD ZNF532 AK096379 EXOC6 BCL6B ATG10 PTPN2 CCL27 INPP5J SPMIP9 CHD4 ACOT11 OCEL1 ADAT1 MYLK3
CAND2 ZNF862 AKNAD1 HOXA9 GPR83 FAM228B ABCA13 WNT3 ZFR HELZ2 C9J1J8 UBE2NL DHDDS PAGE2 MYBPC1 IDNK CYP2B6 SLC45A1 AKR1C8 MED8 FCHSD1 ANO3 FLCN ATP2A2 BRS3
RARG SFRP5 NRCAM RBMY1D TAOK1 CT47A5 BCL7C AIF1L LANCL1 FRYL ANXA10 SLC41A3 SFXN2 PACRGL CILK1 NARF PRRC2C TRIM17 GPRIN3 ZNF80 MAD1L1 RAB40C IRX1 KLK15 ARHGAP44
CPNE6 XRCC6 GALNT14 SH3BP5 ENC1 TEX101 BBOX1 DOT1L TMEM254 DAXX LTK SLAMF7 CTNNBIP1 DAZ3 ARPC3 YWHAQ SFXN5 RBM33 PBLD COL9A2 H1-6 DHX32 SASS6 GLIPR1L1 ACAA2
SOWAHA LGALSL UGCG IBTK NHLRC3 NUP133 ETV5 LMAN1 ESYT2 RAX CSRP3 TEDC2 ACSBG1 KLRG2 LY6G6D FAM187A ZBTB25 ZNF618 ASPRV1 SRM OLFML1 PPFIA4 ZNF792 HOMER3 OPTC
WDFY1 FAM3B LZTFL1 PACS2 ZFYVE9 CSNK1G1 ARHGEF6 LSM6 PURA COCH EVI2B RAB11A FBXO47 CD58 CENPV CENPBD1P ICAM1 CFHR1 PWWP2B TRIM52 FMNL3 FZD4 ZNF780B RCL1 TMEM39B
TIMM22 POLDIP3 ERVW-1 SORCS1 RELT TCEAL5 NOMO2 PAMR1 ZNF701 JPT1 FAM133A PEX6 CABLES2 CDON C16orf54 ZC3H10 GSTO1 HPS3 ANGPT4 FUBP1 PLCXD2 CENATAC RBP7 MPHOSPH8 MED29
NFE2L1 RUMY2 IFI30 ANXA4 TTC9C PIWIL1 PCDHB11 TSPAN12 CARHSP1 FCHSD2 ZMAT4 ACOD1 CAPRIN2 MAPKAPK3 ZNF713 TIMCC FRG1BP EMC4 SMARCD1 FBXL4 ZNF114 TTC12 COL28A1 ASRGL1 A8MW02
PLIN5 FBXO43 ZNF738 SIKE1 PRDM1 COMMD8 CFAP95 ITIH2 MCOLN3 AMFR PNPLA4 ANXA9 ZNF585B CATSPERB REEP3 PER1 SRP72 SEPTIN7 CPSF1 NR2C1 PCK2 INTS1 LMO2 GOLGB1 PEX16
RAB3C SLC35F1 SDHB EXTL1 FZD2 KLF14 SPATA31H1 NCEH1 ATP11B GFRA2 CYTIP LARP1B PRKAR2A ILDR1 ITGA3 CHIA GOLM1 JAK1 GALNT3 DHX15 ZC3H12A FBXW9 OR5T1 CLCNKA NDUFAF4
ZNF703 SLC6A5 NPB LSM10 KATNIP C2orf66 SEPHS2 ZNF19 ABCA3 IMP3 PLET1 LOXL2 EFR3A DCAF13 MGAT2 DYNLT1 ZNF562 WDR88 ITLN2 PUF60 CPNE5 APOC3 CHIC2 RAB3IP ATP1A3
NPHP3 RMDN1 GPR27 NOBOX APBB3 ALCAM OTUD1 RASL11B TOP1MT CSMD3 FUBP3 CDH8 TRIM29 NLGN1 CNTN1 MRPL4 JAML NCOA1 RNASE12P UCP3 QARS NLRP3 MYNN TIPE1 INTS12
ENTPD4 MYH2 CCDC85C PROK1 SYNDIG1L ZDHHC8 UBE2E3 MICU3 SPRY2 TBC1D3H CLYBL NIPSNAP3B IL2RG CAMKV PRIMPOL SUN3 PIP4K2B CARMIL3 RCN2 TMC5 MZT2A IMPDH2 CCDC63 ASB18 GNLY
BYSL H2BC18 CAPN14 PHF3 GSDMA ZSWIM4 AP4E1 FKBP1C FADD LRRC43 DAAM2 MARCHF3 ABCC3 ZNF394 C10orf95 EME2 ZNRF1 KRTAP15-1 ZNF629 PRMT9 SESN1 BTNL8 MYL2 EFCAB3 COMMD2
MTO1 ZNF596 ZNF764 HOXC4 PRKAG1 TSPAN11 TBL1XR1 TCP10L GRK6 TTC34 SLC13A1 PPP1R12A NGEF RAB27A GPR19 SFMBT1 MUL1 MAP3K12 SHLD1 ALDH2 HK2 UBOX5 KRT40 LIN9 EFS
SRSF1 DOCK4 CEACAM21 PHAF1 FAM170A MBTPS2 AMY2A BEND4 ATP6V0A2 RPUSD2 TRMU TEX14 ZNF37A NTPCR S100A13 SLC16A8 GDNF IGSF9 CDCA7 ZNF189 ZNF212 EPS8L2 MKNK2 PAF1 SNRPD3
KNG1 C1orf167 DCAF8L1 SOCS5 RBM47 BCAM NFIB DCC VIP ARL8B GRPR FAM111A TNKS CAMK2D VENTX ANAPC5 NKD2 DPP9 HCLS1 RSAD1 ZNF317 SSR3 INTS15 TRAF7 BCL11B
ANKRD39 MRPL36 MSH4 NANOS1 SUMF1 CFAP73 RNF17 SYF2 PGP IGFL1 DSPP SLC22A2 VCF1 ATRIP HSD17B11 DTX2 PDPN MT1X C21orf58 ZNF57 TRIM27 RMDN3 CTIF ZNF207 ZNF717
OGN LMNB1 LAMC2 NHERF2 CCND3 SPEF2 ZNF227 ADCY1 PHLDA2 ATOSA TMEM233 ZC3H7A ABCF2 ST7 GTF2IRD2B NEU3 CD300A CPEB2 MED27 LUZP4 SYNDIG1 WHAMM CD151 HEXD NLRP6
COL11A2 COMTD1 RAPGEFL1 P2RY12 L3MBTL1 RNF216 CPB1 RNF114 HS3ST5 ADGRB1 ALPK1 RBM6 ST6GAL2 OIP5 GPR155 MRPL43 TUBB2A WDR59 PPP1R7 ATR C1orf35 ATXN7 TRIM22 NTS CPSF3
IDH3A TMOD2 TIPIN KRT33A LEPROTL1 TSN CLINT1 PRICKLE1 DCTN3 DNAJB4 PSMB7 USPL1 EMP1 LINC02914 PPIL1 PHF12 TRUB2 KLHL8 DCHS2 VDAC2 GLYCTK GTF2E1 ZCCHC12 TSPAN16 GDAP1
ONECUT1 GPRC5B ESRRG GCHFR CSTL1 FGF9 PCSK9 FBLN7 DSG1 PLA2G12B H2BC3 FAM194C LIMCH1 PHF10 CEP295 PRKG2 TRIM62 NDRG1 CRX RPS29 ITGAD DNTTIP1 FKBP15 UQCRC1 PLAU
PBK PPP1CC SYCE3 FASTKD2 CHST2 MAP3K15 PLXNA3 HSD17B8 FAM9A CTCF ANAPC10 GJA4 TMEM151B LIPH VAPB CISD3 GLRX CCN6 TEX55 ANP32E DNAJA2 S100A4 SLC2A2 GOLT1B YIPF5
TM4SF20 GAD2 IGF2BP3 ZNF653 SURF1 PACSIN3 MYBL1 CST2 MIF4GD EPHB6 ARHGAP6 SIPA1L2 FAM25G SPESP1 ZFAND3 CFAP119 RSPH9 PICK1 IL17RA AIRIM MICB TBC1D8B SACK1A FFAR3 RNF183
ZNHIT3 DAZ2 EIF2B3 SCN8A SNX18 IGF2R IPO5 GIMAP6 BANP ICMT CMTM1 KLF17 ROR1 TEX28P2 FDX1 GAGE2D WEE2 IL40 NAA50 NME1-NME2 AOPEP ZNF749 ANGEL2 CAMLG FAM21D
ANKRD30A KLHL17 FBXL5 SLC17A7 DENND2D CCDC158 IFI27L2 ITM2B TCP1 MICU1 FZD10 DNAJC5G EEF1AKMT1 SMARCAL1 SEC22A BPIFB1 ZNF66 FBXL17 LINC01561 CATSPER1 DCTN1 DBX2 ACP2 WWC2 KCTD14
ZBTB8A LY6K CDH1 TRMO RNASE4 PAAF1 CNKSR3 STAU1 CPNE7 SSX4B GABARAP CDH23 PTPRE GBX1 EVL ING2 PHOX2B EML5 SLC38A9 FBXO32 RPS6KB2 IRX2 PAOX RARRES1 ACSL3
GALNT7 DAPK2 PROCA1 CFAP54 NSD1 MVK HSD17B12 MIER1 KCNJ6 FAM8A1 ZNF362 YS003 CDC50CP GK WASL KRT13 MX2 EN1 ASB9 ZNF266 BSPRY MAGEB18 E7EMT2 VTI1B UNC80
HHAT DNAH2 ZNF709 FOXJ3 HS3ST4 RABGGTB ZFHX4 ZNF684 CIP2A PIP5K1A GSTA1 SUPT6H EYA4 C17orf100 IKZF3 KCNN2 ATG2A PPP2R5E PPM1A BMP5 EIF1 TOMM40 MAP3K21 LRRC27 ZCCHC2
TIMM8B G2E3 ARNT PPFIA3 PIWIL4 UBLCP1 GPR22 RGS2 ZNF25 TOP1 ADORA2A GPR107 GTF2A2 ANKRD36 TAB3 CFAP68 PLD3 PFN3 EIF1AX FAM181A SDHAF4 MPZL1 STK32C CLEC10A FBXO11
MRPL53 ELOA3BP PRKX MYOG N4BP2L2 LIN7A B1B108 ANKRD17 OR1L3 FOSB SHANK3 GANC PASK MAP9 RAMP1 RO60 CLTA RRH CCDC171 LRBA METTL22 FADS3 LRMDA LPCAT4 AP1S2
KAT8 PLEKHG2 ZNF570 WDR82 BRD8 ZBTB47 RNF212B STAU2 ZNF512B ACTR1B OR1D2 MRPS28 CFAP97D1 ABHD16B TLCD4 WFDC1 SCAI ZKSCAN7 BCO2 AMY1A ZNF34 TSSK2 TMED2 IKZF1 SPINT3
PRSS36 TNMD ISOC1 DERL1 ACOX3 ZNF696 ALG2 SLC50A1 BAIAP2 DLGAP4 DCLRE1A ITPKB R3HDM2 PDGFD KHK GIT2 SSC5D SIK3 MCPH1 TEAD2 C1QTNF2 MMRN2 ACTRT2 NALCN ZNF860
CCKBR ZNF503 AP1G1 CYP4F2 TRIM54 DEUP1 GC ARID4A PTAFR ZNF577 PRIMA1 CNBP CDX2 HSFX1 SLC6A15 SAMHD1 A2M HTRA4 ROBO4 NAPRT VSTM2L KIF13A DGCR6L MIPEP DUSP15
SIRT7 CAAP1 GADD45GIP1 CDRT15L2 XRCC3 GTF3C4 MBNL2 DACT3 AGBL3 PMS1 CCNP ACSM1 EQTN SENP7 NUCLEOLIN UQCR10 DCAKD HESX1 OSTF1 LOC81691 ARHGAP5 BIN1 REM2 TPSAB1 BCL6
RIOX2 C6orf132 ARPP21 RAB12 NPC1 GABPB2 NWD1 KLHL33 SCCPDH PSMC6 GPC4 DNAAF10 MT-CO3 TRARG1 BEGAIN FBXW11 TOP3A OGDH ITGB3 ABITRAM TTC7A SECTM1 FAM27E2 DMAC1 EIF4G2
UGT8 PARL NKX3-1 MKRN2 TRAPPC11 AMER2 B3GALT5 LILRB4 LGI4 TM4SF18 MTREX E9PBC9 DNAJB1 KDM5A GATD1 SORBS2 RPL26L1 BANF1 ZNF420 FAM218A PXDC1 WIPF1 CIDEC ART1 CRTAM
BCAP29 DRAP1 IL1RN CCBE1 IDI2 TAS2R39 UBQLNL GPC3 ZCCHC8 TSNAXIP1 MEF2B MCTS1 HPSE2 LMOD3 STRA13 MAEL H4C7 RBBP4 NDN ITPKA ZBTB37 CHSY3 SCUBE1 ZSWIM2 LAMC3
RAB33B RIPOR2 SLC24A5 FMNL1 HSD17B10 B4GALT2 ZNF385A UGDH EMC9 RPUSD4 MYO5B AHI1 PKD1L1-AS1 PIK3R3 E2F7 ZNF592 ENTPD3 LINC01555 LMLN NIT1 RGS18 ADI1 CIZ1 MATK FAM131A
LRP10 WDR5B CALML5 CIMIP4 SELENOV ITGAE LCE5A C8orf44 ZNF407 LRPAP1 UBE2L6 C5orf46 PCIF1 TDP1 ADAM18 TSLIG2 SF3A1 TFCP2L1 SMARCD2 BMPR1B USP34 PGAP1 ZFYVE21 AKR1B1 RAPGEF3
SPCS2 ARFGAP1 EXO5 TPX2 ADGRB2 TLX3 ANXA5 SLC30A8 TMEM60 ABI3BP PSG6 BMPR1A EI24 SLC44A1 PSKH2 CENPF HSCB UQCC1 KIF3A ANKRD20A1 NKX2-2 RFWD3 TRIML2 MROH8 TBC1D1
FSD1 EFCAB10 CFAP20DC PWWP3B CFAP69 INTS8 GGT6 MYSM1 RPP38-DT TTI2 MTRES1 ALDH1L2 GBP3 PCDH8 DSEL LGR4 HMOX2 GPATCH4 CHM PNMA6B TNFAIP2 FRG2B KIF11 DIP2A PIK3R2
ITSN1 IL15RA SPAG4 TICAM1 SYP RPGRIP1L TSLIG1 ACOT1 TANGO6 MAP3K3 RFTN1 LALBA IGF1R P4HA1 EMSY RASD1 PGR MCEE ADIPOR1 ZKSCAN1 ERBB3 ORMDL2 WNT10A PGBD3 KCNAB1
UBE2Q1 TTC39A SPMIP2 BBS1 IFNA7 TSLIG3C SOX7 UBR2 CKS2 HSPA5 CLNK GTPBP1 XRCC1 BLM YPEL5 SLC41A2 REEP5 ECI2 HSPA13 USP32 RIMS3 COL17A1 GPBP1L1 CRACR2B HLA-DMA
CLEC4D RPLP0 MPZ SENP3 TNFRSF17 ZGRF1 CPE ALG3 SCO1 NOC3L GSG1L FOLR3 DIPK2A PLA2G4A DDRGK1 ZNF3 CELF6 STYXL2 PRSS21 C10orf71 ABHD17C NMNAT2 GNPDA1 TIMP1 DYNC2LI1
TAOK2 CPNE8 MYO1A ATP6AP1L RAB3A AOAH TSC22D1 KRT2 AMDHD2 ATP5MG CSE1L SLC18A3 SMPD2 ST8SIA5 ZNHIT6 CDC5L STAR RCOR1 TAC4 SI TRDMT1 RRP15 CCDC82 RPLP1 ATXN1
RXRA RPL39L CASTOR3P GTPBP6 CATSPERE CCND1 TEKTIP1 CCDC125 TRIM63 SPRING1 SOX12 CCDC159 C10orf90 CDKL3 ATP1B2 ZNF843 BCL2L2 TUBB NCAPD3 KDR CFAP70 OCRL TEF DHDH KCNJ1
DEFB115 FBXO10 NDNF CIAO2B SNRNP48 COL6A6 MYH15 RNASE1 SGSM1 UTP14C ABRAXAS1 KRT33B EPHB3 DDX4 FANCL SRRM3 PCSK7 GPR132 C4orf51 SCAF4 RPL19 SNAPIN SNX27 WIPI2 HRNR
MYRFL VTA1 SIAH3 HEATR3 PPIF TBPL2 TXNDC11 MAPK4 SERPINB5 NUCB2 TATDN1 ATP5PB HDHD3 FANCD2 SELP MAPK12 OR10AD1 FAF2 CYP2U1 DDHD2 MUCL1 BET1 UNC50 PLPP4 NOC4L
C3orf22 EIF5 DOCK8 MOSPD3 PECR DRC11 FOXO1 WDHD1 INSL6 ARHGAP30 ARL14 BMP15 PXMP4 NFATC2IP PSAT1 TMEM161A ATCAY IFITM3 PSD4 ERBIN GABBR1 VSTM5 RIMS1 ZCRB1 NPM1
LAMB4 RGPD1 DVL3 TNFRSF10C PPP1R36 HMGN2 TFPI2 MS4A14 MGST1 WDR46 ZNF587 GIPC1 NUDT9 ODAD3 COL10A1 FRMD5 RALGAPA1 NOL8 CYB5A KRT82 ANKRD45 UBASH3B SPANXD GNL3L MRS2
AC002321 PSMA7 SGK1 TMEM183A LY6H TOX3 IER3 MGMT CCNG2 FAM241B SLC9B1 CRISP2 SP7 CXCL17 SPAG17 GAGE12C B8ZZR3 GNA15 GNB2 CHIT1 TMC1 MLXIP AC145212 PSMD4 NRDC
NEGR1 JADE1 HMG20B RBMX REXO2 MAST1 HIVEP3 CLN3 DGKE KBTBD12 CEP162 MARCHF4 SLC38A11 SCAND3 COMMD4 SLC13A5 ATF6B NEDD8 PSMB4 CAPZA1 MAGED1 SACK1H USP9X FAM219B ATG14
HSBP1 CAPG KTN1 GPR137 CALHM1 SUSD4 ZNF367 SRBD1 NT5E ALKBH5 COLEC12 LYZL2 TRIR PHPT1 C8G CIT TMEM11 COL4A2 NSUN2 IVD HM13 TRMT10A LAIR1 TLK2 PSMB3
CDSN MRPS24 SLC27A5 PYCR3 SEC31A PLA2G5 CCDC39 H3BQZ7 SLC2A9 CCDC148 AVEN GARIN1B TBC1D21 RPS15 ABCG8 SOX17 GABRA2 LAX1 AQP8 SMG5 PRSS33 ADGRG4 SORL1 C6orf118 ZDHHC4
NPHS1 ABCC2 NRAP TIGD6 LRFN5 ZNF85 BLK VPREB3 VMO1 ELP4 GPR82 PGA3 H3C6 BUB3 CDX4 HAS2 MAPRE1 UMPS BAG3 ST6GALNAC5 TUBA3D AMIGO1 SPHKAP FBXW2 MLX
SPSB1 KCNH5 H2AC13 GNPTG ST7-OT4 STXBP5 HIF1AN SFTPB INTS3 EIF2AK4 EXD2 TSR3 DICER1 REG3G AGPAT1 CPNE9 PIK3C2B MGAT4B ZNF91 DPEP3 AKAP19 CLCF1 GBX2 RPL27 SIX1
RAPGEF4 TNNT2 FAM24A AFAP1L1 MROH9 NKAIN2 HEMGN RAB32 PLCD3 MMP17 XXYLT1 LTV1 PTCH2 SLC8A1 CLDN20 AP3D1 NUDT1 TCEAL9 STON2 ZBED3 TEX26 DISC1 METTL6 PNLIPRP3 ZNF99
SERPINA1 HORMAD1 CDK4 OPCML CEP104 SPPL3 CD19 CLDN7 SLC10A1 NAMPT FAM151A XRN1 SCUBE2 UTS2 HRH3 KEAP1 KCNA10 GDI2 PRDM9 NAPB RASGRP3 PCDHB16 IL36RN SULT2B1 ZNF345
SCN7A PSMD13 UBE2D2 TIMP2 PTPN22 ZPBP M6PR ZBTB34 LRRC9 FSTL5 RCHY1 TNFRSF19 ME3 HNRNPA2B1 FOSL1 SATB1 PELP1 THBS2 SAXO6 SNHG16 TRAPPC14 INPP4B RBM3 C1QTNF4 CHRDL2
CD1D P2RY14 ZNF583 SETD4 TCTN3 TJP3 CCNB2 APP CCNY HEATR5B DIPK1A WSCD1 ZBTB7A TMEM78 ZNF547 NGB HOATZ NPSR1 SF1 RNF135 HMGCLL1 ZNF525 HOXD4 MESD SLC35F5
SFXN1 ARHGAP33 LRRIQ1 KLF5 PCBP4 ENPP7 C19orf33 DIDO1 CT47A4 MEIOSIN CRB1 ZFYVE1 QTRT2 THAP12 PPP1R14A PLA2G4F ADAM12 LRRC42 MOV10L1 ZNF415 TMEM256 TENT2 TAF10 GIPC3 TMX4
ADIG MTPN IFT80 FBXO21 CACNG3 CYBC1 RSKR FLYWCH1 HTR2C ZNF704 CAVIN2 CPLX1 TIMM8A AKR7A2 BMPER RPS7 FAM135B TSEN15 NRIP3 HINT1 RPS6KA1 RAB14 SCN1A NTN3 MERTK
PIWIL2 TIMM29 SPG7 PRMT3 RCC1L FSCN2 CHDH DIPK1B CRLF1 GTF3C1 IFNL2 GSTM3 TMC8 RMP64 ZMIZ1 KCNH8 TSR2 LINGO3 SLC28A3 OR2B11 OR51M1 VPS13D KCNK17 SPATA31F2P TRAF3
GALNT15 ELOVL5 LOC100652824 NEB RYR2 TXNDC15 SLC15A3 KNL1 PC TCERG1 ANGPTL3 TRIM74 MAN2A1 PRR7 VARS1 KANK1 SLC30A1 LMNTD1 DENND4C ABCD2 RNFT2 FAM13B SPATA19 INTS7 GCH1
GOLGA8A TRNT1 MS4A1 SETDB1 KHDC3L CNNM2 SNCAIP ST3GAL2 SLC26A11 PIM1 ZNF337 MAP2 ANO10 RPS6KA6 CEP63 B4GALT3 PROS1 BHMT2 ANKRD36C SLC25A19 TNS3 CRYGN MEGF9 LOC400891 HEATR1
ECM2 PADI1 DOCK7 SLC25A4 CHPT1 MEX3D ABHD14B CD5 SAXO2 GOLGA6C AP2S1 ZNF776 ING4 DESI2 DLG4 ALDH9A1 LINC01556 STPG1 SH2D3C IL31 PARP6 PODN KLHL4 FAM227A FITM2
CEP57 WBP1 WDR75 IP6K2 NLGN3 EML4 CFAP44 ERGIC3 ZNF665 GORASP2 RSPH3 PLD6 ANKS1B MYO15A TBC1D9 CDIP1 COA1 SET KMO ZNF280D LPCAT3 RNF212 AP3S2 OCIAD1 KREMEN1
LY75-CD302 RTL5 TBC1D14 BMAL2 COQ5 NOP14 ZNF649 ZAR1L ANK3 ARHGDIB ATRAID PGF SYBU TDRD3 APEH RNASE2 RRAGD RAB8B PFKFB3 CDKAL1 SEC61A2 IGIP CUX1 CCNI ARMCX1
RBP3 C2orf81 LIG1 H2AC16 CIROZ JCAD RCCD1 TAP1 PTPN20 TAMM41 ENTHD1 SUMO2 CNIH1 RPL7A PPP1R3F CDC45 BAG1 SGCA CYB5R4 ERBB4 ACY3 MON1B WWOX NGLY1 GPR15LG
TCF12 TREX1 AXDND1 KCNQ3 DDX10 UBE2V1 PRKAG2 IFNA10 UNC45A MBD3L3 FA2H SELENOW NSF RANBP6 TM9SF2 LIMK1 PRR19 PPA2 RICTOR RNFT1 CUL5 HEPHL1 YAE1 HOXB2 B3GALT4
ZBTB6 DOCK6 KRT3 CBFA2T3 E4F1 CT47A6 SAT1 ACTG1 SPANXC HDDC2 ARID1A GOLM2 PTS GOLGA6L2 DNAJC13 CRISP3 HYAL1 NECAP2 TAFA1 GARIN1A SERPINA5 TRIM36 TMEM8B NTAQ1 SNX21
TMEM229A TEP1 CXCL13 EXOSC3 CD109 FBXO3 ZMYND12 DLX4 DNAH10 ACTR8 PTPRG NDUFS2 SRP14 DNAJC7 ZNF140 ANKRD24 ZNF804B ITGA4 MS4A13 POLR2I TNNI2 KIF21A VMA12 TESK2 PAK6
RAD1 ANGPTL6 CD63 LILRA3 ADAMTS20 NEO1 HSPA6 SPATC1 YBX1 TMEM141 EHBP1L1 MYOF IER2 CXorf58 CYTH1 ZNF35 NAA25 HPDL NDRG4 CEP19 VWC2L METTL15 CAPN11 SUGP1 PTPN14
HLA-DQA1 LOC100130015 ATG4D ENTPD8 CELF3 WDR20 PCGF2 SSX2B ISLR GNL1 RUNX2 PRKRIP1 MTIF3 NOX4 YOD1 CD226 RNPEP CDKL5 UBIAD1 FAM193B IRF2 ZNF605 MT-ATP6 SCN1B PHF5A
FBXW4 TBC1D4 DENND4B BMERB1 PGM1 NXPE1 SLC25A18 PRDX6 PADI2 RNASEH2A ATPSCKMT MCFD2 FIBIN PGAP6 AXIN1 SDS PXK FN1 CAMSAP1 TRIM16 KLHL3 ZNF430 AMY2B DUSP10 FAXC
ZSCAN18 TBX22 AP2A2 HDDC3 TMEM235 DMAC2L PITX1 INTS2 PFKFB1 MAST3 ACSBG2 MTMR4 RAB27B PEF1 KRT35 PRPF38A PDZK1IP1 UBE2E2 NOD1 TRIM14 LTF ARPC5 CIMIP2A CREB1 GAS2L3
FAT4 GPALPP1 MADD PNKD PTPMT1 KLHL11 FANCF AK7 EFNA2 MSRB2 FLNB AHDC1 NAT10 LMBRD2 KIF19 TRMT44 MCIDAS ZNF197 PTRHD1 PCDH1 HNRNPM CLPSL2 ANKDD1A PLPPR3 GAB2
SLC8A3 RASGRP1 CGNL1 SPDYE6 ADAM23 ZNF12 IMPA1 MAD2L1BP NDUFB6 SLC25A46 PLPP3 MIB2 NUFIP2 H3C15 DNAJC11 OTP H2BC17 PHOSPHO1 SVEP1 RARA ZBTB2 ZNF891 SEMA5B ARSF SLC29A3
RPUSD3 PGD SLC67A2 RBM8A TFG BGN SLC20A1 NUDT22 EMP3 STX1A NEUROG3 GFM1 GDPD1 RAB30 PGGT1B BCAR1 TFDP1 TMSB4Y FAM117A ANO4 CAVIN4 CMTR1 SIK1 TUSC3 TOR1A
OR52E4 ZNF354B SH3PXD2A ST8SIA3 HSPG2 SELENON FERMT3 TLCD3A LRP8 TOM1 PROC CELSR3 LRRC4C FLI1 ADCY6 IQSEC3 CLDN6 TTC32 SLIRP-OT1 HMGXB4 ZNHIT1 DFFB FAM174A NSD3 TAPBP
ARHGAP36 PMPCA ANKMY1 TIAM2 FUT8 G5E942 MYH14 ORM1 KRT24 CPEB1 PUM1 CD2BP2 MPDZ JAKMIP3 KYNU AHCTF1 RAB5IF SIGLEC1 PFDN1 LIN7B FKBP4 LDB1 TMEM258 AL592170 GPN2
CD86 DDX23 SERPINI1 TPP1 TSEN34 SYAP1 ITGB2 GAP43 PRXL2C TIPRL JMY C9 ZNF479 SREK1IP1 CSTA CD6 TRIM37 LYSMD1 EHMT1 KLHL36 CALCOCO1 KAT2A TMEM97 FABP3 MAP4K5
RRBP1 CCDC184 RRAD SPATA31A5 ZNF502 DCTN6 POMK TRAF5 RPS4X ZNF695 ACRV1 KLHL25 NUB1 RBAK NUDT2 DFFA ZC3H12B H2AZ2 AURKB TTC4 PDHX CAPN12 SMCHD1 PRPF40A ARHGAP42
SALL2 SPIN4 MAFF ABHD16A MRPL20 ZNF677 ATP6V0D1 ACP1 TTC14 OR9K2 OXA1L TMEM108 TMED8 GPR37 TTBK1 TLR7 SHC2 PRKCE KRT37 DEFB132 FAM13C PLA2G4C TMEM86B SPECC1 EIF4H
ZNF615 SCIN IL1A CD79B ZBED11 SLC2A14 F8WDT6 POU2AF1 GUCA1A PAGE3 CNTFR LOXL3 RABEPK CDC42EP5 NCF4 CABP5 ZBED5 TGIF2 IL33R PIR CDC42EP2 PLIN1 KCNT2 HERC1 P4HTM
PM20D1 CCDC102A ELMO2 LONRF3 NPM2 DEFB112 SACK1D CCNL1 PRKDC B4GALT7 KRT14 PITRM1 KDM5B CLCN4 KIRREL1 SNRPG ZNF607 IQGAP1 PIGM SCRN1 POLR2J3 COL13A1 RAB5B POLA1 GLB1L3
RPP30 FAR1 ZNF549 ERLEC1 B2M JAKMIP2 TSPYL5 KCNK15 NAGK GABBR2 MBD6 SEMG2 PPP4C ATP5F1EP2 RNF39 HNRNPK FES TMEM184B PITPNC1 WFDC8 TTC21B TMCO2 ADGRF2P MSLN ATP11AUN
IFT140 CHD1 CA2 EIF6 ANXA7 FLVCR2 CYP4B1 TTC1 ZNF226 KCTD6 EMD TBKBP1 ENO1 SLC9B2 LAMP2 UBXN1 PPIL6 NBPF15 TRIM13 LARGE1 GRIN2A CRP ETV6 LILRB5 SERPINB3
ABRACL LHB SIM2 CUL9 PLXNB2 B3GALT5-AS1 RFESD ZNF208 SPOP TTI1 TAS2R4 MAN1A1 ZBED8L TTC6 KCTD9 SHISAL1 SLC25A41 LYPD2 KLRD1 CCHCR1 GSR NTF3 RNF13 ZNF610 PTPRCAP
DYNLT2B SVBP MRGPRE PRPS1L1 BBS2 YIPF3 PTDSS1 CD96 FAM131C CD99 PHYKPL MRI1 UQCC3 TTF2 ERCC6L2 RPS28 EPB41L3 TRIM8 CYSRT1 ZNF585A ZNF300 RPL5 NUCB1 ENO2 LYRM7
DAAM1 FAM53A H4C5 DRC5 SNAPC3 SMS AKTIP PCGF1 OR8U3 FRAT2 TUBB8 DCTD YARS2 TP53RK XKRX ZNF396 OR6C6 MANSC4 CDK16 ZNF417 NCOA5 STRA6 PLEKHM2 WNT9A KCNN3
TMEM177 RUNDC3A EIF5B HAX1 MCRIP1 SH3BP4 CACNB1 SDC4 UBR3 ARFRP1 ARHGAP23 COPB2 B4DH84 TM7SF3 ZWINT GON4L AGAP5 ANKRD22 TAF15 LOC101060360 SEPTIN14 Q9H388 DISP1 MAGEB10 MYBL2
AVPR1A ARSB CARNS1 ZMAT1 DYNC1LI1 FAM151B GBA1 FAM171A2 POTEJ CCN5 FAM167A INTS14 NPS FBLN2 TBCB IMPDH1 DCST2 SKAP1 GOLGA6D AGPAT2 CAPN13 APOB S100A2 PSMD11 SHISA6
ZDHHC23 FCRLB GDPGP1 TLK1 SHROOM3 ZNF500 POU3F4 MT1B H2AC1 OR4C3 ELOVL1 APOA1 ANKRD13C-DT ESAM AGBL5 GLDN SLC25A44 GPM6A PRC1 C15orf40 Q9P1L5 FGD1 NSUN4 PGPEP1 RPS27
FASTKD3 B3GALNT2 ARHGEF3 MTA1 SUN1 CCDC80 CIAO3 PTCHD3 TDRP VN1R1 SYCP2L GLYATL3 ANXA3 LIPF IGFBP5 NUDT6 TSPYL2 KRTAP2-1 KLF16 CFDP1 ZNF709P TRPM3 AARD IL32 LEAP2
HTRA3 ST3GAL6 KIF1A RNF121 FAAP24 MDFI FAM114A1 ZNF250 SLC7A3 NECAB2 TYMP MFAP4 MYCT1 PAGE5 ZNF687 GABRE POLR1F CHMP4A SMAD7 TOP6BL REC8 PHIP MACROD1 TMOD1 ISOC2
TTN SMARCA5 ZNF526 AK3 GAGE12I DLX6 LINC02860 OARD1 CRIM1 THOC7 ZBED8 INE1 HSPB6 YWHAG ZNG1A TLR2 SLC23A1 ZNF611 NLRP10 ZFYVE26 FAM24B CCDC136 ARHGEF9 IGLON5 CCR3
LDHA FABP5 PPP2R1A NSMCE3 FBN2 CSF1R PKN3 SPRR2B KLLN SHISA5 DLL3 SON SWSAP1 MRGBP USP35 MRPL44 ZNF235 NAPA RPLP2 PARP12 VPS26B FCRL4 PDGFB TMEM45A GPNMB
KLHL5 LRTOMT WDR97 CCL23 MYL4 FKBPL RGS9BP TNFSF13B POLN ASTL ADGRA3 WIPF3 UBE2D3 CLASP2 GRIK5 MAGEB5 RABAC1 NCCRP1 SAMD15 TRIP6 FBXW7 CHD7 UBXN10 B3GNT3 A1CF
NR2C2 CYLC2 CHAC1 DGKZ CYB5R1 ZRANB2 TMEM53 ANKRD53 CLASP1 PTMS NID2 COX7B LRRN2 ARTN CASTOR2 PLA2G1B CFC1 MRPS14 CT45A5 GNG4 YT011 GABRR1 FOS OR2M4 DCHS1
SLK FZR1 NANS FLJ00104 PSD3 TP53 IL18R1 UPRT Q9HAZ8 HDAC8 SRP54 PLBD1 CACNG5 SPX SGPP1 OPA1 FGF3 GBP4 SOWAHD POGZ NXPE3 KRT75 UNC93B1 SLBP TMPRSS2
KRT83 TMEM44 MST1L MAGI3 FEZ1 ZNF793 NDFIP2 VWC2 TRAF6 PELO PCDHB2 PIGU ACTL7B NUDT18 TMEM33 MAMLD1 DUSP23 AGXT KRTAP4-12 MOSPD2 RBM4B MYO1E RNF180 SPDYA NACC2
ECT2L OSTC CMYA5 DTNBP1 SETD1B EIF4EBP2 PARPBP GNPTAB DSP NT5C2 LEO1 APMAP UQCC5 CD55 SLFN12 ISX KIF23 ITPRIP SLC35B3 C1QTNF9B SPIN2A EBF3 CYFIP2 LOC728763 ZNRD2
FCGRT LMOD2 SPACDR LCN2 MB CLPP UTP25 POFUT2 HBEGF BATF3 RCBTB1 RHOXF1 PLSCR1 PEX11G AIMP1 TFR2 CAMK1G EVA1B HMCES NTN4 GID8 ZBTB33 CHEK1 RRP8 TAC3
MRPS33 RHOJ MCM4 CDH7 ADAMTS4 ANKRD16 UNC13D EFNA4 GTF2A1L ZSCAN2 CKM PHF6 PPP1R37 PLA2G15 DPP7 DSG3 UBQLN1 SHH TSPAN18 SMOC2 NDUFV1 TGM2 MRPL24 DUSP29 MYOM3
TMEM237 ZFP41 OLFM2 MFSD1 HAO1 PNPT1 ZNF256 WFDC13 CLTB CISD2 MCM9 DLG3 UNC5B NRBF2 ECT2 HMX3 FOXK2 ODF1 ZNF630 MCCC2 DMRT2 C14orf180 ZFYVE27 CORO7-PAM16 JAK2
PRSS37 ARHGAP28 MSMP RSPO1 ARID1B FOXF2 DCSTAMP LSM1 LOC100288336 LAMTOR4 AQR CIMAP1C PRPSAP2 HP1BP3 SP4 TRPV6 LRRC17 DPY19L4 CDK5RAP1 ALOX5AP SPATA2 FLRT3 MAMDC2 CTDP1 KCNU1
APAF1 SELENOK COMMD3 P2RX5 MPC1 DZIP3 CDH3 SPEM2 FNDC1 NUP107 TP53I3 NFE2 CLDN1 CFAP144P1 ALKBH6 CBLN4 LRRC56 PNMA5 TIMM10B NPL GNG10 MEA1 ARHGEF17 ZNF721 STOML3
SFRP1 H7C1X1 KRTAP2-4 ETF1 SLC71A3P AKAP14 RNF167 BST2 MPO NPAS2 ZNF616 RBM15B SP6 ZCCHC17 SLC5A12 MROH2A FOXC2 TACO1 SHOC1 TRIM31 SLC25A15 SPOCK2 WDR24 SLC25A35 FN3KRP
PPM1N MRPS9 SLX4IP ADPGK GLRX3 ACSF2 AAGAB NDFIP1 CXCL1 TIMP3 AHSA2P CNBD2 THAP1 COPG2 PRSS27 TANC1 EPRS1 CCL17 TRIM73 GRB10 KLRC4 TNFSF4 ARAP1 PRRG2 SLC22A15
ZMYM3 FAM168A TRIM6 AURKA PRSS57 PDGFA MDFIC PIK3AP1 ADGRA2 GALE MYOCD PDK1 CAPN7 NKX2-4 FOXJ1 MED16 GCSH TBC1D5 IFNA8 HPCAL1 B3GALNT1 ZNF644 EVPLL TBR1 DHRSX
PRKCZ MTHFS GOLGA8B FKBP6 SAMD9 TP53I13 CA11 TGFB3 HR VPS25 COLGALT2 IDH3B SIAE LAPTM4B CERKL AKT3 RWDD2A SPINK9 OR52B6 ARPIN REG1A KANK2 ZNRF3 DPYSL5 TMA16
GREM1 HEG1 CXCL10 EPHA6 MRFAP1 FMR1NB TRPM6 LEUTX CLMN CYP11A1 DRC12 GATA1 SLC28A1 GGA3 BFAR MYO6 TMEM41A NUDT16L1 PRSS38 CD9 LUZP2 INSM2 SLC38A2 ERG CSNK2A2
AGAP7P TUBA3E DUSP26 PCOLCE UNC13A NPY5R MTHFD1L ATP6AP2 LMNB2 TMEM42 ZNF135 HPN CCSER2 CASZ1 IFI35 TAC1 CHSY1 NT5M MRM2 GMDS SRPX SLC15A1 MAU2 VNN1 GNG2
ALPL PURG ZNF124 HSPA2 SMIM10 SPAG16 SNHG32 TCAF2 NLRP4 CASKIN2 ZCCHC3 GALT THUMPD1 FOXRED1 THAP9 PLA2G12A WDPCP SSR1 APPL2 H3C1 COPZ2 PON1 ZCCHC7 ARL4C ALDOC
ZNF254 LRRC58 NKAIN3 CEP70 TMEM132C ANGPT1 ETNK1 PPIH PNPLA1 DHFR CCDC91 CBX1 PERP SHROOM2 GUCD1 PLAC1 RAB6A H4C2 PTPRT SACK1F TMTC2 TP53INP2 JADE2 RGR SLC24A3
SMAD2 TMEM260 MAD2L2 WDR83OS MAP1A PRSS12 PRNT SLC66A2 HSPA1A ZNF429 HAS3 NOCT DUS3L DDX39A NABP1 GUCY2C SLC35E4 PHLDB1 TLR4 MATCAP1 TAFA3 LTBP3 H6PD DNAJA4 FITM1
MAP1LC3B PKDREJ WNT5A DERL3 SLC25A42 TRIM16L ABRA ORC3 MPP3 XDH CES3 C5orf47 ZNF551 NWD2 BORA VWA5B2 BCAP31 GREB1L MKRN3 NGDN MUSK CCDC3 KANK4 SLC17A6 C15orf32
RUSC2 SFMBT2 NCOA2 FOXRED2 PEX12 SNX6 ZNF740 GOLGA8N GBA2 CPT1C EME1 HSF2BP IGF2 IGFL2 SYT15 PRDM6 ASPHD2 CNOT2 ABCC11 TIAM1 TAF9 HOXD12 OVOL1 PDE2A DKFZP666M039
MORN4 ZNF410 RPS9 SV2A TNFAIP8 PCDHB15 LRP4 TENT5C GLS2 MEI1 MYO7B TYW5 MEPE DCAF12L1 FBLN1 ZNF134 YEATS2 PTGER3 ACOT6 PEX26 TMEM185A P3H1 N4BP2 PRPF18 ZBTB4
PSMD2 ZNF155 OSBPL7 TRMT5 GPER1 VN1R2 NDUFA12 RBPMS COQ7 TNK2 FOXL1 FAM131B C11orf16 PRND RND2 LHX5 EVA1C ATP7B RPL13 ARL13B SPRR2D ATP10A ZNF318 CSMD2 RTKN2
KANSL1 KNOP1 SESTD1 RAP2A PPP1R13B TTC33 BCL2 TTLL4 SPANXN4 SPANXB1 MSL2 AQP1 GOLIM4 ZNF623 COX6A1 STK17B CXCL12 ZYG11A HLA-DRB5 ZNFX1 TBCA YTHDC2 ZCCHC14 OR10R2 RBM27
ADAMTS15 SMNDC1 FAM107B PLCZ1 GINS2 KMT2E C3orf62 PIP5KL1 APBA3 PLXDC2 PRKACA SDHA CLOCK EPGN ACKR2 ABCG2 MYF6 PIGO KIF24 CD72 GRAP2 C22orf42 C9orf78 TCAF1 TRAPPC4
ZBED2 PHKG2 LEPROT LIPJ FSD2 SLC39A7 GAD1 SERINC5 G6PD CHST11 TNFAIP3 A6ZJ83 HEATR6 ZSCAN5C RBM19 FADS6 ABCB7 CLCN2 SEC61A1 CACHD1 CCDC71 SH2B3 SNX29P2 JMJD6 NXPE2
ABCB4 BIRC8 PLTP LARP4B UHRF2 SEZ6 EEF1AKMT2 DUSP13B ABCB8 FGA SANBR CRIP1 C2CD2 ASB1 LEFTY2 INSIG2 SCD ACSM2B H2BC21 HNRNPC ATOX1 PROM1 GTSF1L UFD1 EDRF1
POP5 LY6G5B SMN2 PPP2R3A LNX1 CSF1 TANK GORASP1 ABHD4 CBFA2T2 MMADHC L3MBTL3 MYH1 E7EQL1 CCNO POLR2F CFAP157 RPS3 MAPK8IP3 TXNL1 PUS1 GEMIN7 CD209 AKAP10 ADCY3
ZNF670 POLR2D NDUFAF5 TMEM218 SLC4A1 EXOC3 ACAN SHISA3 PGRMC1 MROH7 WRAP73 MYLK4 ZNF732 CHRND RHD KHDRBS1 GATA6 CCDC172 ANGEL1 IQGAP3 EPHA3 RPRML NQO1 SLC27A1 ESR1
OTUD7A DNASE1L1 UBTD1 NAP1L1 SSBP3 C1orf220 STX6 GDF10 PRKAR2B ACTBL2 C9orf153 BAK1 RBSN PABPC1L2A CCDC88C SEC14L3 PLPPR5 GRIN2C ATXN7L2 NOL12 USP19 RNF125 CREB3 TUBE1 CCT6A
FYN WDR91 DKK4 ESR2 PTGFRN CXCL5 EPB41L4A HSPB7 DLEC1 LRP6 ABTB1 TMEM100 VOPP1 PPP1R15A PTBP3 CLIC1 PHF20L1 KYAT1 DACT2 MYL7 GAGE10 CMTM8 NMRK1 KLHDC10 CPD
PWP2 COPS8 HOXB5 GCN1 MAF CIC MACROH2A2 EEIG2 PIN1 BRCA2 LACTB SV2C ZNF177 FOXP1 PRR5L RNF26 STXBP5L PYGO1 RPL37A SLC19A4P ZNF275 PARM1 CLEC2B DSN1 FTO

Gene set: Testis
